GO term: NADPH dehydrogenase activity
Species: Mus musculus
Database: Gene Ontology annotations
Description: Catalysis of the reaction: NADPH + H+ + acceptor = NADP+ + reduced acceptor.
Identifier: GO:0003959
Parent terms: is a oxidoreductase activity, acting on NAD(P)H
Child terms with annotated genes: quinone reductase (NADPH) activity (4); NADPH dehydrogenase (quinone) activity (8)
Aspect: molecular function
Evidence codes: IEA electronic annotation; ISO sequence orthology; ISS sequence or structural similarity

Genes annotated directly (1):
- Pyroxd1 (pyridine nucleotide-disulphide oxidoreductase domain 1): enables, IEA; ISS; ISO

Further genes annotated to more specific terms (10):
- Adh4 (alcohol dehydrogenase 4 (class II), pi polypeptide)
- Aifm2 (apoptosis-inducing factor, mitochondrion-associated 2)
- Cbr1 (carbonyl reductase 1)
- Cbr3 (carbonyl reductase 3)
- Cbr4 (carbonyl reductase 4)
- Cryz (crystallin, zeta)
- Nqo1 (NAD(P)H dehydrogenase, quinone 1)
- Rtn4ip1 (reticulon 4 interacting protein 1)
- Vat1 (vesicle amine transport 1)
- Vat1l (vesicle amine transport protein 1 like)
